# ATC Code C03C

Organism: Homo sapiens
Source: Enrichr library MAGMA Drugs and Diseases
Set type: genes mapped to variants associated with a trait
Resource: https://github.com/nybell/drugsets/tree/main/DATA/GENESETS

Genes (14):
- NFE2L2 (NFE2 like bZIP transcription factor 2)
- GPR35 (G protein-coupled receptor 35)
- MAPK1 (mitogen-activated protein kinase 1)
- GNB3 (G protein subunit beta 3)
- SLC12A5 (solute carrier family 12 member 5)
- SLC12A2 (solute carrier family 12 member 2)
- ACE (angiotensin I converting enzyme)
- SLC12A3 (solute carrier family 12 member 3)
- CFTR (CF transmembrane conductance regulator)
- KDM4E (lysine demethylase 4E)
- SLC12A1 (solute carrier family 12 member 1)
- ADD1 (adducin 1)
- SLC12A4 (solute carrier family 12 member 4)
- HSD17B10 (hydroxysteroid 17-beta dehydrogenase 10)
